Organism: Homo sapiens
Source: Harmonizome dataset GO Biological Process Annotations 2015
Set type: biological process

Genes (9):
AVP, AVPR1A, DRD5, FUOM, NCOA1, OXT, PPP1R1B, THRA, THRB

Gene list: female mating behavior
The specific behavior of a female organism that is associated with reproduction. (Gene Ontology, GO_0060180)
Link: http://amigo.geneontology.org/amigo/term/GO:0060180
